# cell fate commitment (GO:0045165)

Organism: Rattus norvegicus
Source: miEAA, GO Annotations indirect mature

microRNAs (15):
- rno-miR-378a-3p
- rno-miR-30a-5p
- rno-miR-9a-5p
- rno-miR-338-3p
- rno-miR-101a-3p
- rno-miR-182
- rno-miR-124-3p
- rno-miR-27a-5p
- rno-miR-34a-3p
- rno-miR-30c-5p
- rno-miR-1-3p
- rno-miR-34a-5p
- rno-miR-190a-5p
- rno-miR-96-5p
- rno-miR-383-5p
